Organism: Rattus norvegicus
Source: Rat Genome Database disease ontology annotations
Evidence codes: ISO sequence orthology

Genes annotated directly (1):
- Irf2bpl (interferon regulatory factor 2 binding protein-like): ISO from OMIM; ISO from ClinVar PMID:25741868

Disease: neurodevelopmental disorder with regression, abnormal movements, loss of speech, and seizures
A neurodegenerative disease that is characterized by neurodevelopmental regression that became apparent between 2 and 10 years of age after normal early development in most patients, although a few had mild early delays and that has material basis in heterozygous mutation in the IRF2BPL gene on chromosome 14q24.
Identifier: DOID:0081327
Synonyms: NEDAMSS
Parent terms: is a neurodegenerative disease; is a epilepsy; is a Neurodevelopmental Disorders
